16738409
Mus musculus, miEAA, miRBase Pubmed precursor

microRNAs (2):
mmu-mir-138-1, mmu-mir-138-2
